Organism: Homo sapiens
Source: Harmonizome dataset DisGeNET Gene-Disease Associations
Set type: disease
Association: gene-disease associations curated from genetic association studies
Measurement: genetic association by data aggregation from genome-wide association and other genetic association studies

Genes (18):
- PRKN (parkin RBR E3 ubiquitin protein ligase)
- FYN (FYN proto-oncogene, Src family tyrosine kinase)
- SLC6A3 (solute carrier family 6 member 3)
- ABCB1 (ATP binding cassette subfamily B member 1)
- SNCA (synuclein alpha)
- RGS2 (regulator of G protein signaling 2)
- SHH (sonic hedgehog signaling molecule)
- FMC1 (formation of mitochondrial complex V assembly factor 1)
- CNR2 (cannabinoid receptor 2)
- GDNF (glial cell derived neurotrophic factor)
- BCHE (butyrylcholinesterase)
- ATP13A2 (ATPase cation transporting 13A2)
- PON1 (paraoxonase 1)
- HLA-A (major histocompatibility complex, class I, A)
- LRRK2 (leucine rich repeat kinase 2)
- NOS2 (nitric oxide synthase 2)
- SYNM (synemin)
- TFAM (transcription factor A, mitochondrial)

Set: Secondary Parkinson Disease
Link: https://www.disgenet.org/browser/0/1/0/C0030569
